# Peg3 (paternally expressed 3)

Organism: Mus musculus
Source: DoRothEA, low-confidence levels D and E
Confidence scale: A (highest, curated) to E (lowest, predicted from motifs or co-expression)

Confidence E, positive mode of regulation (301):
Snap25, Scamp1, Tmem35a, Klhl23, Gne, Hs6st2, Rab3b, Lrp6, Clip3, Zcchc18, Stard13, Syde2, St8sia3, Pura, Pcdh7, Tceal6, Ctnna2, Kif5a, Gnb5, Tspyl5, Kif3c, Sgce, Msrb3, Kbtbd7, Nos1,
Zfp84, Tmod2, Pja1, Zbtb4, Pcdhb4, Cdon, Meis2, Nap1l3, Zcchc12, Nap1l2, Ids, Nptxr, Usp51, Jazf1, Dynll2, Dzip3, Zmynd11, Myocd, Siglecg, Rgs7bp, Unc5d, Fermt2, Cald1, Utp14a, Armcx3,
Dnajc6, Vezf1, Dmd, Mapk4, Gabrg2, Prdm5, Ppp1r12a, Vstm4, Pcdhb6, Tmx4, Gpm6a, Rgs8, Prkacb, Bex2, Pcp4l1, Chn1, Pcdhb12, Ar, Epha7, Lrrtm3, Slc12a5, Dixdc1, Tmem245, Zc3h13, Gria2,
Mturn, Gucy1a1, Trp53bp1, Pcdhb8, Cep112, Lrrc58, Rnf150, Rassf8, Gpr158, Zeb1, Pygo1, Gucy1b1, Ttc28, Ddr2, Fndc3a, Agtr1b, Elavl4, Frrs1l, Clcn4, Zfp9, Fam168a, Agtr1a, Ncs1, Zc3h12b, Bex1,
Gopc, Armcx1, Pbx3, Kbtbd6, Magee1, Nudt10, Ryr2, Peg10, Nrsn1, Bbx, Zfp354c, Necab1, Itga7, Adgrb3, Tenm4, Cand2, Coxfa4l3, Tbc1d8b, Ankrd46, Pcdhgb6, Cap2, Ehbp1, Syne1, Utp14b, Dock7,
Txndc15, Niban1, Map9, Fndc9, Jam3, Dennd5b, Cab39l, Dgki, Sorbs2, Nudt11, Larp6, Slc16a4, Scg5, Kank2, Mtcl2, Terf2ip, Negr1, Gprasp2, Atp2b3, Crebl2, Gng4, Tceal7, Gpm6b, Pfkm, Prickle2,
Syt11, Terf1, Hacd3, Olfm3, Pcdhb10, Ttc8, Tspyl4, Lix1l, Pgrmc1, Psip1, Col25a1, Dzip1, Amotl1, Hsdl1, Eml1, Sult4a1, Cxxc4, Pgr, Dcbld2, Scarb2, Mfap3l, Wwc2, Map6, Dgkb, Casd1,
Syt1, Fez1, Pcdhgb7, Nacad, Bex3, Cnrip1, Elavl3, Kcnb1, Rdx, Fer, Nkiras1, Lrrcc1, Kif3a, Ric8b, Wasf1, Cep120, Kctd7, Inpp4a, Akap11, Bace1, Atrx, Spin1, Pja2, Fbxl7, Il17rd,
Bnc2, Ssbp2, Prkd1, Lmo3, Nek9, Uchl1, Kcna1, Ubald2, Rgs4, Smarca1, Rps6ka6, Mab21l1, Phf2, Nbea, Cacna2d1, Bptf, Hspa12a, Dip2c, Extl2, Fat4, Slc22a17, Pfn2, Syp, Gprasp1, Grik5,
Prepl, Stxbp1, Rab23, Fxyd6, Hacd2, Jcad, Eml5, Tshz3, Abcc9, Atp1a2, Cyp2u1, Itsn1, Lrrc49, Ptpn14, Dync1i1, Pcdhga2, Adcy5, Pkd2, Bbs7, Fmn2, Mpdz, Lnp1, Wwtr1, Itpr1, Evc,
Tceal5, Pbx1, Pabpc5, Spart, Rps6kc1, Etv1, Tcaf1, Sall2, Mpped2, Gnao1, Ston1, Sobp, Abi2, Nlgn1, Fam13b, Tns1, Mapt, Nfia, Pcdhb11, Zfp667, Tcfl5, Rnf128, Lonrf2, Tceal3, Runx1t1,
Plekha5, Nexmif, Plcb1, Tusc3, Pnma8a, Pcdhgc5, Fkbp7, Fam20b, Kidins220, Olfm2, Tubb4a, Armcx2, Wdr17, Rtl5, Wdr35, Bmpr1a, Wasf3, Smarca2, Lims2, Slc16a2, Tub, Bhlhb9, Tenm3, Pclo, Igsf11,
Wnk3
